Organism: Mus musculus
Source: MSigDB 2026.2.Mm, GO cellular component

Members (138):
Abcb6, Ace, Actg1, Acy1, Adam15, Ago2, Ahnak, Alb, Aldoa, Alpl, Anpep, Anxa1, Anxa2, Aoc1, Aoc1l1, Aoc1l2, Aoc1l3, Ap3b1, Ap3d1, Apoa1, Apoa4, Apoa5, Apoe, Aqp1, Aqp2,
Arc, Arrdc1, Arrdc4, Asah2, Bag6, Bhmt, Bloc1s5, Bloc1s6, Car4, Cd274, Cd47, Cd63, Cd81, Cd86, Cd9, Clic1, Cubn, Ddx11, Defb1, Defb15, Defb34, Dicer1, Dtnbp1, Egf, Elane,
Epcip, Fasl, Fn1, Gars1, Gm7324, Gprc5a, Gprc5b, Gprc5c, Gprc5d, H3c1, H4c1, Has2, Hexd, Hnrnpa2b1, Hspa4, Hspa8, Hspd1, Icam1, Ide, Ist1, Itga2b, Kif12, Krt13, Lamp2, Mir106a,
Mir106b, Mir16-1, Mir16-2, Mir17, Mir195a, Mir20a, Mir20b, Mir26a-1, Mir26a-2, Mir26b, Mir451a, Mpo, Muc1, Myoc, Naglu, Nsun2, Pdcd6ip, Peg10, Phospho1, Pkd1, Pkd2, Pkhd1, Plaa, Pmel, Podxl,
Ppfia3, Prom1, Prom2, Qsox1, Rab11a, Rab4a, Rab5b, Rap2b, Rbmx, Rbmxl1, Scnn1a, Scnn1b, Scnn1g, Sdcbp, Serpina5, Serpinb3a, Serpinb3b, Serpinb3c, Serpinb3d, Serpine1, Slc11a2, Slc12a1, Slc12a3, Slc26a4, Slc2a4,
Slc30a3, Slc9a3, Snapin, Snx18, Sord, Sri, Syt4, Tfrc, Tmem98, Tsg101, Vasn, Xpnpep2, Ybx1

Gene list: GOCC_EXTRACELLULAR_ORGANELLE
extracellular organelle
Exact source: GO:0043230
